Relations of Homo sapiens PRPF31 in curated interaction databases, through Pathway Commons

PRPF31 interacts with ACTC1 (BioGRID) [PMID 30890647]; AGO3 (IntAct/BioGRID) [PMID 19167051]; AHSA1 (BioGRID) [PMID 26693507]; APEX1 (BioGRID) [PMID 34079125]; APOBEC3C (BioGRID) [PMID 34133714]; ARIH1 (IntAct/BioGRID) [PMID 28514442, 33961781]; ASB15 (IntAct/BioGRID) [PMID 32296183]; ASH2L (BioGRID) [PMID 35831314]; BAP1 (BioGRID) [PMID 35446349]; BICD2 (IntAct/BioGRID) [PMID 32296183, 34133714]; BRD4 (IntAct/BioGRID) [PMID 22761572, 31239290, 32416067]; BZW1 (BioGRID) [PMID 26186194]; C1QBP (IntAct) [PMID 26184334]; C1QTNF1 (IntAct/BioGRID) [PMID 25416956, 25910212, 32296183]; CACYBP (BioGRID) [PMID 29806702]; CALCOCO2 (IntAct/BioGRID) [PMID 25416956, 25910212]; CAPNS2 (IntAct/BioGRID) [PMID 32296183]; CARD14 (IntAct/BioGRID) [PMID 32296183]; CBY2 (IntAct/BioGRID) [PMID 27107012]; CCDC106 (IntAct/BioGRID) [PMID 32296183]; CCDC136 (IntAct/BioGRID) [PMID 25416956, 25910212, 32296183]; CCDC33 (IntAct/BioGRID) [PMID 25910212, 32296183]; CCDC57 (IntAct/BioGRID) [PMID 25416956, 25910212, 32296183]; CCDC70 (IntAct/BioGRID) [PMID 32296183]; CCNDBP1 (IntAct/BioGRID) [PMID 27107012, 32296183].
PRPF31 interacts with CD2BP2 (BioGRID) [PMID 26344197, 28561026, 35831314]; CDC23 (IntAct/BioGRID) [PMID 32296183]; CDCA5 (BioGRID) [PMID 31010829]; CDCA7L (IntAct/BioGRID) [PMID 25416956, 25910212]; CDK7 (BioGRID) [PMID 36042349]; CDR2L (IntAct/BioGRID) [PMID 32296183]; CENPA (BioGRID) [PMID 34079125]; CEP70 (IntAct/BioGRID) [PMID 25416956, 25910212, 32296183]; CFTR (IntAct) [PMID 36012204]; CHAF1A (BioGRID) [PMID 21209461]; CHD3 (BioGRID) [PMID 28977666]; CHD4 (BioGRID) [PMID 28977666]; CHD8 (BioGRID) [PMID 35831314]; CIC (BioGRID) [PMID 29844126]; CIT (BioGRID) [PMID 31586073]; CLPP (BioGRID) [PMID 32628020]; COIL (BioGRID) [PMID 34079125]; COPS5 (IntAct/BioGRID) [PMID 21145461]; COPS8 (IntAct/BioGRID) [PMID 27173435]; CPSF6 (BioGRID) [PMID 35271311]; CRB1 (IntAct) [PMID 26184334]; CTBP1 (IntAct) [PMID 31041561]; CTNNBL1 (IntAct/BioGRID) [PMID 21385873, 24269683]; CTR9 (BioGRID) [PMID 26496610]; CUL3 (IntAct/BioGRID) [PMID 21145461].
PRPF31 interacts with CYLD (BioGRID) [PMID 27591049]; CYSRT1 (IntAct/BioGRID) [PMID 32296183]; DDRGK1 (BioGRID) [PMID 32807901]; DDX23 (BioGRID) [PMID 26344197]; DDX39B (BioGRID) [PMID 35831314]; DDX41 (IntAct) [PMID 25920683]; DDX6 (IntAct) [PMID 26184334]; DOK2 (IntAct/BioGRID) [PMID 31980649]; DOT1L (BioGRID) [PMID 35850772]; DVL2 (IntAct/BioGRID) [PMID 27107012]; DVL3 (IntAct/BioGRID) [PMID 32296183]; EFEMP2 (IntAct/BioGRID) [PMID 25910212, 32296183]; EFTUD2 (BioGRID) [PMID 26344197, 28515276, 35271311, 35831314]; EIF3E (BioGRID) [PMID 34133714]; ELK4 (IntAct/BioGRID) [PMID 31980649]; EMC4 (BioGRID) [PMID 27342126]; EP300 (BioGRID) [PMID 30110629, 33742100]; ESR1 (IntAct/BioGRID) [PMID 31527615, 33731348]; ESR2 (IntAct/BioGRID) [PMID 21182203, 29509190]; EVI5 (IntAct/BioGRID) [PMID 32296183]; EXOSC8 (BioGRID) [PMID 34133714]; FANCA (BioGRID) [PMID 14499622]; FANCC (BioGRID) [PMID 24676280]; FASTK (IntAct/BioGRID) [PMID 25910212]; FBL (BioGRID) [PMID 26344197].
PRPF31 interacts with FBRS (IntAct/BioGRID) [PMID 28514442, 33961781]; FBXO7 (BioGRID) [PMID 27503909]; FLACC1 (IntAct/BioGRID) [PMID 32296183]; FOXB1 (IntAct/BioGRID) [PMID 25609649]; FSCN1 (BioGRID) [PMID 31298480]; FSD2 (IntAct/BioGRID) [PMID 32296183]; FXR1 (IntAct/BioGRID) [PMID 32296183]; FZR1 (BioGRID) [PMID 33306668]; GAN (BioGRID) [PMID 26460568]; GBF1 (BioGRID) [PMID 31519766]; GOLGA2 (IntAct/BioGRID) [PMID 25416956, 25910212, 27107012, 32296183]; GOLGA6L9 (IntAct/BioGRID) [PMID 32296183]; GPRASP3 (IntAct/BioGRID) [PMID 32296183]; H2BC10 (BioGRID) [PMID 34079125]; H2BC18 (IntAct/BioGRID) [PMID 30021884]; H2BC3 (BioGRID) [PMID 27248496]; H2BC4 (BioGRID) [PMID 34079125]; H2BC6 (BioGRID) [PMID 34079125]; H2BC7 (BioGRID) [PMID 34079125]; H2BC8 (BioGRID) [PMID 34079125]; H3-3A (BioGRID) [PMID 36089195]; H3-3B (BioGRID) [PMID 36089195]; H3C1 (BioGRID) [PMID 26527279, 36089195]; H3C10 (BioGRID) [PMID 26527279, 36089195]; H3C11 (BioGRID) [PMID 26527279, 36089195].
PRPF31 interacts with H3C12 (BioGRID) [PMID 26527279, 36089195]; H3C2 (BioGRID) [PMID 26527279, 36089195]; H3C3 (BioGRID) [PMID 26527279, 36089195]; H3C4 (BioGRID) [PMID 26527279, 36089195]; H3C6 (BioGRID) [PMID 26527279, 36089195]; H3C7 (BioGRID) [PMID 26527279, 36089195]; H3C8 (BioGRID) [PMID 26527279, 36089195]; H4C1 (BioGRID) [PMID 27248496, 30804502]; H4C11 (BioGRID) [PMID 27248496, 30804502]; H4C12 (BioGRID) [PMID 27248496, 30804502]; H4C13 (BioGRID) [PMID 27248496, 30804502]; H4C14 (BioGRID) [PMID 27248496, 30804502]; H4C15 (BioGRID) [PMID 27248496, 30804502]; H4C16 (BioGRID) [PMID 27248496, 30804502]; H4C2 (BioGRID) [PMID 27248496, 30804502]; H4C3 (BioGRID) [PMID 27248496, 30804502]; H4C4 (BioGRID) [PMID 27248496, 30804502]; H4C5 (BioGRID) [PMID 27248496, 30804502]; H4C6 (BioGRID) [PMID 27248496, 30804502]; H4C8 (BioGRID) [PMID 27248496, 30804502]; H4C9 (BioGRID) [PMID 27248496, 30804502]; HAP1 (IntAct/BioGRID) [PMID 32296183]; HCFC1 (BioGRID) [PMID 35831314]; HES7 (IntAct/BioGRID) [PMID 32296183]; HNF4A (BIND) [PMID 14988562].
PRPF31 interacts with HNRNPA1 (BioGRID) [PMID 25324306]; HNRNPH2 (IntAct/BioGRID) [PMID 22365833]; HNRNPK (IntAct/BioGRID) [PMID 25416956, 25910212, 27107012, 32296183]; HOOK2 (IntAct/BioGRID) [PMID 32296183]; HSF2BP (IntAct/BioGRID) [PMID 32296183]; HSPA4 (BioGRID) [PMID 35831314]; HSPA5 (BioGRID) [PMID 36042349]; HTT (IntAct) [PMID 32814053]; IFI16 (BioGRID) [PMID 31665637]; IFT46 (IntAct/BioGRID) [PMID 27173435]; JAKMIP2 (IntAct/BioGRID) [PMID 25416956, 25910212, 27107012]; JUN (IntAct) [PMID 25609649]; KANK2 (IntAct/BioGRID) [PMID 32296183]; KBTBD4 (BioGRID) [PMID 33417871]; KCTD6 (IntAct/BioGRID) [PMID 25416956, 25910212, 31515488, 32296183]; KHDRBS2 (IntAct/BioGRID) [PMID 25416956, 25910212, 27107012]; KHDRBS3 (IntAct/BioGRID) [PMID 25416956, 25910212]; KIF14 (BioGRID) [PMID 31586073]; KIFC3 (IntAct/BioGRID) [PMID 32296183]; KPNA1 (BioGRID) [PMID 21385873]; KPNA2 (BioGRID) [PMID 21385873]; KRT15 (IntAct/BioGRID) [PMID 25416956, 25910212, 32296183]; KRT31 (IntAct/BioGRID) [PMID 32296183, 34133714]; KRT34 (IntAct/BioGRID) [PMID 32296183]; KRT35 (IntAct/BioGRID) [PMID 32296183].
PRPF31 interacts with KRT40 (IntAct/BioGRID) [PMID 25416956, 25910212]; KRTAP1-1 (IntAct/BioGRID) [PMID 32296183]; KRTAP1-3 (IntAct/BioGRID) [PMID 32296183]; KRTAP10-1 (BioGRID) [PMID 25416956, 25910212]; KRTAP10-3 (BioGRID) [PMID 25416956, 25910212]; KRTAP10-8 (IntAct/BioGRID) [PMID 25416956, 25910212, 32296183]; KRTAP10-9 (IntAct/BioGRID) [PMID 25416956, 25910212]; KRTAP19-5 (IntAct/BioGRID) [PMID 32296183]; KRTAP4-11 (IntAct/BioGRID) [PMID 32296183]; KRTAP6-3 (BioGRID) [PMID 32296183]; LARP7 (BioGRID) [PMID 29845934]; LATS1 (BioGRID) [PMID 35941108]; LBX1 (IntAct/BioGRID) [PMID 32296183]; LDOC1 (IntAct/BioGRID) [PMID 25416956, 25910212, 31515488, 32296183]; LHX8 (IntAct/BioGRID) [PMID 32296183]; LRRK2 (IntAct) [PMID 31046837]; LSM14A (IntAct) [PMID 26184334]; LSM14B (IntAct) [PMID 26184334]; LSM2 (BioGRID) [PMID 29395067]; LSM3 (BioGRID) [PMID 33961781]; LSM4 (BioGRID) [PMID 33961781]; LSM5 (IntAct/BioGRID) [PMID 28514442]; LSM6 (IntAct/BioGRID) [PMID 28514442, 33961781]; LSM7 (BioGRID) [PMID 33961781]; LURAP1 (IntAct/BioGRID) [PMID 25416956, 25910212].
PRPF31 interacts with LZTS2 (IntAct/BioGRID) [PMID 25910212]; MAP4K2 (BioGRID) [PMID 32640226]; MAPK14 (IntAct/BioGRID) [PMID 31980649]; MAPT (IntAct) [PMID 35063084]; MAU2 (BioGRID) [PMID 31010829]; MAX (BioGRID) [PMID 35831314]; MDFI (IntAct/BioGRID) [PMID 25910212, 27107012]; MEIS3 (IntAct/BioGRID) [PMID 32296183]; MEN1 (BioGRID) [PMID 35850772]; MEOX2 (IntAct/BioGRID) [PMID 27107012]; MEPCE (IntAct/BioGRID) [PMID 17643375, 28514442, 29845934, 33961781]; METTL3 (IntAct/BioGRID) [PMID 29507755]; MGA (BioGRID) [PMID 35831314]; MID2 (IntAct/BioGRID) [PMID 25416956, 25910212, 32296183]; MIPOL1 (IntAct/BioGRID) [PMID 25416956, 25910212]; MKRN3 (IntAct/BioGRID) [PMID 25416956, 25910212, 27107012, 32296183]; MTHFR (IntAct/BioGRID) [PMID 28514442, 33961781]; MTUS2 (IntAct/BioGRID) [PMID 25416956, 25910212, 32296183]; MYC (BioGRID) [PMID 29467282, 36424410]; NCAPH2 (IntAct/BioGRID) [PMID 25910212]; NCKIPSD (IntAct/BioGRID) [PMID 32296183]; NEK4 (IntAct/BioGRID) [PMID 25798074]; NIFK (BioGRID) [PMID 34079125]; NIPBL (BioGRID) [PMID 31010829]; NOP56 (BioGRID) [PMID 34079125].
PRPF31 interacts with NOTCH2NLA (IntAct/BioGRID) [PMID 25416956, 25910212]; NR2C2 (BioGRID) [PMID 30463901]; NR4A1 (BioGRID) [PMID 33087562]; NTRK1 (BioGRID) [PMID 25921289]; NUFIP1 (BioGRID) [PMID 26275778]; OBSL1 (BioGRID) [PMID 24711643]; OGT (BioGRID) [PMID 32994395]; OLA1 (IntAct/BioGRID) [PMID 27173435]; OSBPL1A (IntAct/BioGRID) [PMID 27173435]; OTULIN (BioGRID) [PMID 36398858]; PAGE4 (BioGRID) [PMID 32698014]; PAK5 (IntAct/BioGRID) [PMID 25910212, 32296183]; PARP1 (BioGRID) [PMID 34079125, 35013556]; PDE4DIP (IntAct/BioGRID) [PMID 25416956, 25910212, 31515488]; PDPK1 (IntAct/BioGRID) [PMID 31980649]; PDS5A (BioGRID) [PMID 31010829]; PDS5B (BioGRID) [PMID 31010829]; PELP1 (BioGRID) [PMID 35831314]; PHC2 (IntAct/BioGRID) [PMID 25416956, 25910212]; PHF5A (IntAct/BioGRID) [PMID 22365833, 22939629]; PICK1 (IntAct/BioGRID) [PMID 32296183]; PLEKHA4 (BioGRID) [PMID 31091453]; PLEKHG4 (IntAct/BioGRID) [PMID 32296183]; PNMA1 (IntAct/BioGRID) [PMID 25416956, 25910212, 27107012, 32296183]; PNMA2 (IntAct/BioGRID) [PMID 25416956, 25910212].
PRPF31 interacts with PNMA3 (IntAct/BioGRID) [PMID 32296183]; POLR1E (BioGRID) [PMID 34079125]; POLR1G (BioGRID) [PMID 34079125]; PPIH (BioGRID) [PMID 16723661, 35831314]; PPP1R16A (IntAct/BioGRID) [PMID 32296183]; PPP2R3C (IntAct/BioGRID) [PMID 32296183]; PRC1 (BioGRID) [PMID 31586073]; PRDM14 (IntAct/BioGRID) [PMID 32296183]; PRICKLE1 (IntAct/BioGRID) [PMID 25416956, 25910212]; PRKAR1A (BioGRID) [PMID 22939629]; PRKN (BioGRID) [PMID 35256949, 35509820]; PRMT1 (BioGRID) [PMID 34728620]; PRP4K (IntAct/BioGRID) [PMID 23602568, 35271311]; PRPF3 (IntAct/BioGRID) [PMID 16723661, 26344197, 28514442, 33961781]; PRPF4 (IntAct/BioGRID) [PMID 16723661, 19615732, 26344197, 26496610, 28514442, 33961781 and 1 more]; PRPF6 (IntAct/BioGRID) [PMID 16723661, 22365833, 22939629, 26344197, 33961781]; PRPF8 (BioGRID) [PMID 26344197, 28088760, 28515276, 35831314]; PRR5 (IntAct) [PMID 17461779]; PSMD14 (BioGRID) [PMID 30745168]; PSTPIP1 (IntAct/BioGRID) [PMID 25416956, 25910212, 32296183]; PTBP3 (IntAct) [PMID 22575643]; RAB5A (IntAct/BioGRID) [PMID 31980649]; RACK1 (IntAct/BioGRID) [PMID 22365833]; RAD18 (BioGRID) [PMID 31076518]; RAD21 (BioGRID) [PMID 31010829].
PRPF31 interacts with RANBP9 (IntAct/BioGRID) [PMID 27173435]; RBAK (IntAct/BioGRID) [PMID 32296183]; RBBP5 (BioGRID) [PMID 35831314]; RBM25 (IntAct/BioGRID) [PMID 22365833]; RBM39 (BioGRID) [PMID 28302793, 35271311]; RBM4 (IntAct/BioGRID) [PMID 22365833]; RBM42 (BioGRID) [PMID 35271311]; RBMX (IntAct/BioGRID) [PMID 25910212, 32296183, 34133714]; RBMY1A1 (IntAct/BioGRID) [PMID 25416956, 25910212, 32296183]; RBMY1F (IntAct/BioGRID) [PMID 25416956, 25910212, 32296183]; RBMY1J (IntAct/BioGRID) [PMID 25416956, 25910212, 32296183]; RC3H1 (BioGRID) [PMID 26170170]; REL (IntAct/BioGRID) [PMID 32296183]; RHOBTB1 (BioGRID) [PMID 31871319]; RHOBTB2 (BioGRID) [PMID 31871319]; RINT1 (IntAct/BioGRID) [PMID 27107012]; RNPS1 (IntAct/BioGRID) [PMID 26496610]; RNU4-1 (BioGRID) [PMID 26275778]; RNU4ATAC (BioGRID) [PMID 11971955]; RNU6ATAC (BioGRID) [PMID 11971955]; RPAP2 (BioGRID) [PMID 17643375]; RPL10 (BioGRID) [PMID 26496610]; RPL31 (BioGRID) [PMID 34079125]; RPS19 (IntAct/BioGRID) [PMID 27173435]; RPS24 (BioGRID) [PMID 34079125].
PRPF31 interacts with RPS3 (IntAct) [PMID 26184334]; RUNDC3A (IntAct/BioGRID) [PMID 32296183]; RUVBL1 (BioGRID) [PMID 26275778, 35831314]; RUVBL2 (BioGRID) [PMID 35831314]; SART1 (BioGRID) [PMID 22939629, 26344197]; SART3 (IntAct/BioGRID) [PMID 19615732, 28088760, 28514442, 33961781, 35831314]; SF1 (IntAct) [PMID 26420826]; SF3A1 (BioGRID) [PMID 22939629, 35271311]; SF3A2 (BioGRID) [PMID 22939629, 26344197]; SF3A3 (BioGRID) [PMID 22939629, 26344197]; SF3B1 (BioGRID) [PMID 22939629, 26344197]; SF3B3 (BioGRID) [PMID 22939629, 26344197]; SIAH1 (IntAct/BioGRID) [PMID 25416956, 25910212]; SLAIN1 (IntAct/BioGRID) [PMID 32296183]; SLX4 (IntAct) [PMID 19596235]; SMC1A (BioGRID) [PMID 31010829]; SMC3 (BioGRID) [PMID 31010829]; SMN1 (BioGRID) [PMID 26275778]; SMN2 (BioGRID) [PMID 26275778]; SMURF1 (BioGRID) [PMID 23184937]; SNAI1 (BioGRID) [PMID 29331416]; SNRNP200 (BioGRID) [PMID 25849387, 26344197, 35831314]; SNRNP40 (BioGRID) [PMID 26186194, 37689310]; SNRNP70 (BioGRID) [PMID 29802200]; SNRPA (BioGRID) [PMID 35271311].
PRPF31 interacts with SNRPA1 (BioGRID) [PMID 22939629, 26344197]; SNRPB (IntAct/BioGRID) [PMID 27173435, 33961781, 35271311, 35831314]; SNRPB2 (BioGRID) [PMID 22939629]; SNRPC (BioGRID) [PMID 35271311]; SNRPD1 (IntAct/BioGRID) [PMID 26344197, 27173435, 35831314]; SNRPD2 (IntAct/BioGRID) [PMID 26344197, 27173435, 35271311, 35831314]; SNRPD3 (IntAct/BioGRID) [PMID 26184334, 27173435, 33961781, 35831314]; SNRPE (IntAct/BioGRID) [PMID 28514442, 33961781, 35831314]; SNRPF (IntAct/BioGRID) [PMID 28514442, 33961781, 35271311]; SNRPG (IntAct/BioGRID) [PMID 27173435, 28514442, 33961781]; SNRPGP15 (IntAct) [PMID 28514442]; SNRPN (IntAct/BioGRID) [PMID 28514442, 33961781]; SNU13 (BioGRID) [PMID 16723661, 26275778]; SNX27 (BioGRID) [PMID 34315543]; SQSTM1 (BioGRID) [PMID 33545068]; SRSF3 (IntAct/BioGRID) [PMID 32296183]; SSB (IntAct/BioGRID) [PMID 27173435]; SSRP1 (BioGRID) [PMID 35271311]; SSX2IP (IntAct/BioGRID) [PMID 25416956, 25910212]; STAG1 (BioGRID) [PMID 31010829]; STAG2 (BioGRID) [PMID 31010829]; STAU1 (BioGRID) [PMID 30948266, 36232890]; STK17A (BioGRID) [PMID 36736316]; STK17B (BioGRID) [PMID 36736316]; STRN3 (BioGRID) [PMID 22939629].
PRPF31 interacts with STX11 (IntAct/BioGRID) [PMID 25416956, 25910212]; SUFU (IntAct/BioGRID) [PMID 28514442, 33961781]; TADA2A (IntAct/BioGRID) [PMID 25416956, 25910212]; TAF10 (BioGRID) [PMID 17643375]; TAF7 (BioGRID) [PMID 35831314]; TAGLN (IntAct) [PMID 32774160]; TBC1D22B (BioGRID) [PMID 33961781]; TFDP1 (BioGRID) [PMID 22939629]; TFIP11 (IntAct/BioGRID) [PMID 25416956, 25910212, 27107012, 31515488, 32296183, 34133714]; TIPARP (BioGRID) [PMID 35439318]; TLE5 (IntAct/BioGRID) [PMID 25416956, 25910212, 27107012, 32296183]; TMCC2 (IntAct/BioGRID) [PMID 25416956, 25910212]; TOP1 (BioGRID) [PMID 35271311]; TP53BP2 (IntAct/BioGRID) [PMID 25416956, 32296183]; TRIM14 (IntAct/BioGRID) [PMID 32296183]; TRIM23 (IntAct/BioGRID) [PMID 30886144, 32296183]; TRIM25 (BioGRID) [PMID 29117863]; TRIM27 (IntAct/BioGRID) [PMID 25416956, 25910212, 27107012]; TRIM28 (BioGRID) [PMID 29955894]; TRIM41 (IntAct/BioGRID) [PMID 25910212]; TRIM54 (IntAct) [PMID 30886144]; TRIM67 (BioGRID) [PMID 36215168]; TSGA10 (IntAct/BioGRID) [PMID 25416956, 25910212]; TTC21B (IntAct/BioGRID) [PMID 27173435]; TUT1 (IntAct/BioGRID) [PMID 28514442, 33961781].
PRPF31 interacts with TXNIP (BioGRID) [PMID 31669268]; UBE2M (BioGRID) [PMID 28581483]; UBE2N (IntAct/BioGRID) [PMID 27173435]; UBE2O (BioGRID) [PMID 34921745, 36273042]; UBL4A (BioGRID) [PMID 23246001]; UBXN11 (IntAct/BioGRID) [PMID 32296183]; UFL1 (BioGRID) [PMID 32807901]; UPF2 (BioGRID) [PMID 22939629]; USH1G (IntAct/BioGRID) [PMID 32296183]; USP13 (BioGRID) [PMID 33334891]; USP15 (IntAct/BioGRID) [PMID 19615732, 28088760]; USP39 (IntAct/BioGRID) [PMID 19615732, 35627203]; USP4 (IntAct/BioGRID) [PMID 19615732]; USP53 (BioGRID) [PMID 35654790]; UTP25 (IntAct/BioGRID) [PMID 28514442, 33961781]; VCP (BioGRID) [PMID 23443559]; VIRMA (BioGRID) [PMID 29507755]; VWC2 (IntAct/BioGRID) [PMID 32296183]; WAPL (BioGRID) [PMID 31010829]; WBP4 (IntAct/BioGRID) [PMID 28514442, 33961781]; WDR5 (IntAct/BioGRID) [PMID 15960975, 35831314]; WDR76 (BioGRID) [PMID 27248496]; WIZ (BioGRID) [PMID 26496610]; WWOX (BioGRID) [PMID 24550385]; XAB2 (BioGRID) [PMID 22939629, 26344197].
PRPF31 interacts with XPO1 (BioGRID) [PMID 26673895]; YBX1 (IntAct) [PMID 26184334]; YWHAB (IntAct/BioGRID) [PMID 36931259]; YWHAE (IntAct/BioGRID) [PMID 36931259]; YWHAQ (IntAct/BioGRID) [PMID 36931259]; YWHAZ (IntAct/BioGRID) [PMID 36931259]; ZC3H18 (BioGRID) [PMID 29298432]; ZFP64 (IntAct/BioGRID) [PMID 25910212]; ZFP69B (IntAct/BioGRID) [PMID 32296183]; ZGPAT (BioGRID) [PMID 28878014]; ZNF24 (IntAct/BioGRID) [PMID 25910212]; ZNF250 (IntAct/BioGRID) [PMID 25416956, 25910212]; ZNF330 (BioGRID) [PMID 34079125]; ZNF408 (IntAct/BioGRID) [PMID 25910212]; ZNF417 (IntAct/BioGRID) [PMID 25910212]; ZNF473 (IntAct/BioGRID) [PMID 25910212]; ZNF48 (IntAct/BioGRID) [PMID 32296183]; ZNF587 (IntAct/BioGRID) [PMID 25416956, 25910212]; ZNF622 (IntAct/BioGRID) [PMID 28514442, 33961781]; ZNF668 (IntAct/BioGRID) [PMID 32296183]; ZNF71 (IntAct/BioGRID) [PMID 32296183]; ZNF746 (BioGRID) [PMID 25315684]; ZNF774 (IntAct/BioGRID) [PMID 32296183]; ZNF792 (IntAct/BioGRID) [PMID 32296183]; ZNF837 (IntAct/BioGRID) [PMID 32296183].
PRPF31 interacts with ZNHIT3 (BioGRID) [PMID 26275778]; ZRANB1 (IntAct/BioGRID) [PMID 32296183, 35944360]; ZSCAN22 (IntAct/BioGRID) [PMID 32296183].
PRPF31 is in a complex with ACIN1 (CORUM) [PMID 12226669]; ALYREF (CORUM) [PMID 12226669]; AQR (CORUM) [PMID 12226669]; ASH2L (CORUM) [PMID 15960975]; BCAS2 (CORUM) [PMID 12226669]; BUD13 (CORUM) [PMID 12226669]; BUD31 (CORUM) [PMID 12226669]; C17orf49 (CORUM) [PMID 15960975]; CACTIN (CORUM) [PMID 12226669]; CD2BP2 (CORUM) [PMID 12226669]; CDC40 (CORUM) [PMID 12226669]; CDC5L (CORUM) [PMID 12226669]; CDK12 (CORUM) [PMID 12226669]; CFAP20 (CORUM) [PMID 12226669]; CHD8 (CORUM) [PMID 15960975]; CIRBP (CORUM) [PMID 12226669]; CPSF6 (CORUM) [PMID 12226669]; CRNKL1 (CORUM) [PMID 12226669]; CTNNBL1 (CORUM) [PMID 12226669]; CWC15 (CORUM) [PMID 12226669]; CWC22 (CORUM) [PMID 12226669]; DDX17 (CORUM) [PMID 12226669]; DDX23 (IntAct/CORUM) [PMID 12226669, 14681455, 26912367, 30765414, 30975767]; DDX39B (CORUM) [PMID 12226669]; DDX3X (CORUM) [PMID 12226669].
PRPF31 is in a complex with DDX41 (CORUM) [PMID 12226669]; DDX46 (CORUM) [PMID 12226669]; DDX5 (CORUM) [PMID 12226669]; DHX15 (CORUM) [PMID 12226669]; DHX16 (CORUM) [PMID 12226669]; DHX38 (CORUM) [PMID 12226669]; DHX8 (CORUM) [PMID 12226669]; DHX9 (CORUM) [PMID 12226669]; DNAJC8 (CORUM) [PMID 12226669]; E2F6 (CORUM) [PMID 15960975]; EFTUD2 (IntAct/CORUM) [PMID 12226669, 14681455, 26912367, 30765414, 30975767]; EIF4A3 (CORUM) [PMID 12226669]; ESS2 (CORUM) [PMID 12226669]; HCFC1 (CORUM) [PMID 15960975]; HSPA4 (CORUM) [PMID 15960975]; HTATSF1 (CORUM) [PMID 12226669]; IGF2BP3 (CORUM) [PMID 12226669]; IK (CORUM) [PMID 12226669]; INO80C (CORUM) [PMID 15960975]; ISY1 (CORUM) [PMID 12226669]; KANSL1 (CORUM) [PMID 15960975]; KAT8 (CORUM) [PMID 15960975]; KMT2A (CORUM) [PMID 15960975]; LAS1L (CORUM) [PMID 15960975]; LSM2 (IntAct/CORUM) [PMID 12226669, 14681455, 26912367, 30765414, 30975767].
PRPF31 is in a complex with LSM3 (IntAct/CORUM) [PMID 12226669, 14681455, 26912367, 30765414, 30975767]; LSM4 (IntAct/CORUM) [PMID 12226669, 14681455, 26912367, 30765414, 30975767]; LSM5 (IntAct) [PMID 14681455, 26912367, 30765414, 30975767]; LSM6 (IntAct/CORUM) [PMID 12226669, 14681455, 26912367, 30765414, 30975767]; LSM7 (IntAct/CORUM) [PMID 12226669, 14681455, 26912367, 30765414, 30975767]; LSM8 (IntAct) [PMID 14681455, 26912367, 30765414, 30975767]; LUC7L3 (CORUM) [PMID 12226669]; MAGOH (CORUM) [PMID 12226669]; MCRS1 (CORUM) [PMID 15960975]; MFAP1 (CORUM) [PMID 12226669]; MGAM (CORUM) [PMID 15960975]; MOV10 (CORUM) [PMID 12226669]; MTREX (CORUM) [PMID 12226669]; NCBP1 (CORUM) [PMID 12226669]; NCBP2 (CORUM) [PMID 12226669]; NUDT21 (CORUM) [PMID 12226669]; PABPC1 (CORUM) [PMID 12226669]; PAXBP1 (CORUM) [PMID 12226669]; PELP1 (CORUM) [PMID 15960975]; PHF20 (CORUM) [PMID 15960975]; PLRG1 (CORUM) [PMID 12226669]; PPIE (CORUM) [PMID 12226669]; PPIH (CORUM) [PMID 12226669]; PPIL1 (CORUM) [PMID 12226669]; PPIL2 (CORUM) [PMID 12226669].
PRPF31 is in a complex with PPIL3 (CORUM) [PMID 12226669]; PPM1G (CORUM) [PMID 12226669]; PPWD1 (CORUM) [PMID 12226669]; PRP4K (CORUM) [PMID 12226669]; PRPF18 (CORUM) [PMID 12226669]; PRPF19 (CORUM) [PMID 12226669]; PRPF3 (CORUM) [PMID 12226669]; PRPF4 (IntAct/CORUM) [PMID 12226669, 14681455, 26912367, 30765414, 30975767]; PRPF40A (CORUM) [PMID 12226669]; PRPF6 (IntAct/CORUM) [PMID 12226669, 14681455, 26912367, 30765414, 30975767]; PRPF8 (IntAct/CORUM) [PMID 12226669, 14681455, 26912367, 30765414, 30975767]; PUF60 (CORUM) [PMID 12226669]; RBBP5 (CORUM) [PMID 15960975]; RBM15 (CORUM) [PMID 12226669]; RBM17 (CORUM) [PMID 12226669]; RBM22 (CORUM) [PMID 12226669]; RBM25 (CORUM) [PMID 12226669]; RBM39 (CORUM) [PMID 12226669]; RBM42 (IntAct) [PMID 14681455, 26912367, 30765414, 30975767]; RBM8A (CORUM) [PMID 12226669]; RNF2 (CORUM) [PMID 15960975]; RNPS1 (CORUM) [PMID 12226669]; RUVBL1 (CORUM) [PMID 15960975]; SART1 (IntAct/CORUM) [PMID 12226669, 14681455, 26912367, 30765414, 30975767]; SENP3 (CORUM) [PMID 15960975].
PRPF31 is in a complex with SF1 (CORUM) [PMID 12226669]; SF3A1 (CORUM) [PMID 12226669]; SF3A2 (CORUM) [PMID 12226669]; SF3A3 (CORUM) [PMID 12226669]; SF3B1 (CORUM) [PMID 12226669]; SF3B2 (CORUM) [PMID 12226669]; SF3B3 (CORUM) [PMID 12226669]; SF3B4 (CORUM) [PMID 12226669]; SF3B6 (CORUM) [PMID 12226669]; SLU7 (CORUM) [PMID 12226669]; SMNDC1 (CORUM) [PMID 12226669]; SMU1 (CORUM) [PMID 12226669]; SNRNP200 (IntAct/CORUM) [PMID 12226669, 14681455, 26912367, 30765414, 30975767]; SNRNP27 (IntAct/CORUM) [PMID 12226669, 14681455, 26912367, 30765414, 30975767]; SNRNP40 (IntAct/CORUM) [PMID 12226669, 14681455, 26912367, 30765414, 30975767]; SNRNP70 (CORUM) [PMID 12226669]; SNRPA (IntAct/CORUM) [PMID 12226669, 14681455, 26912367, 30765414, 30975767]; SNRPA1 (CORUM) [PMID 12226669]; SNRPB (IntAct/CORUM) [PMID 12226669, 14681455, 26912367, 30765414, 30975767]; SNRPB2 (CORUM) [PMID 12226669]; SNRPC (CORUM) [PMID 12226669]; SNRPD1 (IntAct/CORUM) [PMID 12226669, 14681455, 26912367, 30765414, 30975767]; SNRPD2 (IntAct/CORUM) [PMID 12226669, 14681455, 26912367, 30765414, 30975767]; SNRPD3 (IntAct/CORUM) [PMID 12226669, 14681455, 26912367, 30765414, 30975767]; SNRPE (IntAct/CORUM) [PMID 12226669, 14681455, 26912367, 30765414, 30975767].
PRPF31 is in a complex with SNRPF (IntAct/CORUM) [PMID 12226669, 14681455, 26912367, 30765414, 30975767]; SNRPG (IntAct/CORUM) [PMID 12226669, 14681455, 26912367, 30765414, 30975767]; SNU13 (IntAct/CORUM) [PMID 12226669, 14681455, 26912367, 30765414, 30975767]; SNW1 (CORUM) [PMID 12226669]; SPEN (CORUM) [PMID 12226669]; SRRM1 (CORUM) [PMID 12226669]; SRRM2 (CORUM) [PMID 12226669]; SRRT (CORUM) [PMID 12226669]; SRSF1 (CORUM) [PMID 12226669]; SRSF11 (CORUM) [PMID 12226669]; SRSF2 (CORUM) [PMID 12226669]; SRSF3 (CORUM) [PMID 12226669]; SRSF4 (CORUM) [PMID 12226669]; SRSF5 (CORUM) [PMID 12226669]; SRSF6 (CORUM) [PMID 12226669]; SRSF7 (CORUM) [PMID 12226669]; SRSF9 (CORUM) [PMID 12226669]; SYF2 (CORUM) [PMID 12226669]; TAF1 (CORUM) [PMID 15960975]; TAF4 (CORUM) [PMID 15960975]; TAF6 (CORUM) [PMID 15960975]; TAF7 (CORUM) [PMID 15960975]; TAF9 (CORUM) [PMID 15960975]; TCERG1 (CORUM) [PMID 12226669]; TEX10 (CORUM) [PMID 15960975].
PRPF31 is in a complex with TFIP11 (CORUM) [PMID 12226669]; THOC1 (CORUM) [PMID 12226669]; THOC2 (CORUM) [PMID 12226669]; THOC3 (CORUM) [PMID 12226669]; THOC5 (CORUM) [PMID 12226669]; THOC6 (CORUM) [PMID 12226669]; THOC7 (CORUM) [PMID 12226669]; TRA2B (CORUM) [PMID 12226669]; TRIR (CORUM) [PMID 12226669]; TXNL4A (IntAct/CORUM) [PMID 12226669, 14681455, 26912367, 30765414, 30975767]; U2AF1 (CORUM) [PMID 12226669]; U2AF2 (CORUM) [PMID 12226669]; U2SURP (CORUM) [PMID 12226669]; USP39 (IntAct/CORUM) [PMID 12226669, 14681455, 26912367, 30765414, 30975767]; VIRMA (CORUM) [PMID 12226669]; WBP11 (CORUM) [PMID 12226669]; WDR5 (CORUM) [PMID 15960975]; WTAP (CORUM) [PMID 12226669]; XAB2 (CORUM) [PMID 12226669]; ZNF207 (CORUM) [PMID 12226669].